long QT syndrome 6
Rattus norvegicus, Alliance of Genome Resources disease annotations

A long QT interval syndrome that has material basis in dominant inheritance of mutation in the KCNE2 gene on chromosome 21q22.11.

Identifier: DOID:0110648
Synonyms: LQT6
Parent terms: is a autosomal dominant disease; is a digenic disease; is a long QT syndrome
Evidence codes: IEA electronic annotation

Associated genes (1):
- Kcne2 (potassium voltage-gated channel subfamily E regulatory subunit 2): implicated via orthology, IEA based on KCNE2 (Hsa)
